Disease: encephalopathy due to defective mitochondrial and peroxisomal fission 2
Species: Rattus norvegicus
Database: Alliance of Genome Resources disease annotations
Description: A syndrome characterized by delayed psychomotor development, severe hypotonia with inability to walk, microcephaly, and abnormal signals in the basal ganglia that has material basis in homozygous or compound heterozygous mutation in the MFF gene on chromosome 2q36.
Identifier: DOID:0060994
Synonyms: EMPF2; Leigh-like basal ganglia disease-optic atrophy-peripheral neuropathy syndrome; MFF-RELATED CONDITION; MFF-related encephalopathy due to mitochondrial and peroxisomal fission defect
Parent terms: is a autosomal recessive disease; is a Encephalopathy due to Defective Mitochondrial and Peroxisomal Fission
Evidence codes: IEA electronic annotation

Associated genes (1):
- Mff (mitochondrial fission factor): implicated via orthology, IEA based on MFF (Hsa)
